Disease: Gingival fibromatosis-hypertrichosis syndrome
Species: Homo sapiens
Database: Orphanet rare diseases and associated genes
Description: A rare autosomal dominant disorder characterized by a generalized enlargement of the gingiva occurring at birth or during childhood that is associated with generalized hypertrichosis developing at birth, during the first years of life, or at puberty and predominantly affecting the face, upper limbs, and midback.
Identifier: ORPHA:2026
Parent terms: is a Ectodermal dysplasia syndrome; is a Malformation syndrome with odontal and/or periodontal component; is a Rare disorder with hypertrichosis; is a Genetic malformation syndrome with odontal and/or periodontal component

Associated genes (1):
- ABCA5 (ATP binding cassette subfamily A member 5): disease-causing germline mutation(s) (loss of function), PMID:24831815
